GO term: positive regulation of RNA import into nucleus
Species: Saccharomyces cerevisiae S288C
Database: Gene Ontology annotations
Description: Any process that activates or increases the frequency, rate or extent of movement of RNA from the cytoplasm into the nucleus.
Identifier: GO:0046830
Synonyms: positive regulation of RNA import into cell nucleus; positive regulation of RNA transport from cytoplasm to nucleus; positive regulation of RNA-nucleus import; up regulation of RNA import into nucleus; up-regulation of RNA import into nucleus; upregulation of RNA import into nucleus
Parent terms: is a positive regulation of nucleobase-containing compound transport; is a positive regulation of nucleocytoplasmic transport; is a regulation of RNA import into nucleus
Regulates: positively regulates RNA import into nucleus
Aspect: biological process
Evidence codes: IMP mutant phenotype

Genes annotated directly (1):
- RIO2 (protein kinase RIO2): involved in, IMP PMID:12612080
